Organism: Gallus gallus
Source: miEAA, miRBase Seed family mature

microRNAs (1):
gga-miR-1614-5p

microRNA set: GCAUGGC
